GO term: NAD+ binding
Species: Mus musculus
Database: Gene Ontology annotations
Description: Binding to the oxidized form, NAD, of nicotinamide adenine dinucleotide, a coenzyme involved in many redox and biosynthetic reactions.
Identifier: GO:0070403
Synonyms: NAD (oxidized) binding; oxidized NAD binding; oxidized nicotinamide adenine dinucleotide binding
Parent terms: is a anion binding; is a NAD binding
Aspect: molecular function
Evidence codes: IBA biological aspect of ancestor; IDA direct assay; IEA electronic annotation; ISO sequence orthology; ISS sequence or structural similarity

Genes annotated directly (8):
- Aldh1a3 (aldehyde dehydrogenase family 1, subfamily A3): enables, IDA PMID:16241904; IEA; ISO
- Cryl1 (crystallin, lambda 1): enables, IEA; ISS; ISO
- Hadh (hydroxyacyl-Coenzyme A dehydrogenase): enables, IEA; ISS; ISO
- Hpgd (hydroxyprostaglandin dehydrogenase 15 (NAD)): enables, ISS; IEA; ISO
- Sirt2 (sirtuin 2): enables, IEA; ISO
- Sirt5 (sirtuin 5): enables, IEA; ISO
- Sirt6 (sirtuin 6): enables, IEA; ISS
- Uxs1 (UDP-glucuronate decarboxylase 1): enables, IEA; IBA; ISO

Genes annotated directly: enables, IEA (6):
Ehhadh, Hadha, Sirt1, Sirt3, Sirt4, Sirt7

Genes annotated directly: enables, ISO (5):
Parp14 Aldh1a1 Aldh9a1 Glud1 Aldh1a7
